# Dextrin

Organism: Homo sapiens
Source: DSigDB
Evidence: text mining of abstracts

Genes named with it (10):
- AGL (amylo-alpha-1,6-glucosidase and 4-alpha-glucanotransferase): PMID 20164147, 20187119, 22089644, 22089644, 24613482
- AMY2A (amylase alpha 2A): PMID 20714293, 20561968, 20083134, 22902860, 24031769, 19941088
- DSC2 (desmocollin 2): PMID 23544632, 20849351, 20816002, 20060448, 21093566, 24147368
- GAA (alpha glucosidase): PMID 23838818, 22988246, 22851177, 24412302, 23964564
- HPD (4-hydroxyphenylpyruvate dioxygenase): PMID 20170183, 22525263, 21551159, 24552554, 23040386
- IL10 (interleukin 10): PMID 20816730, 20816730, 21391205, 21391205, 22288730
- INS (insulin): PMID 23719224, 22288730, 22782912, 23742138, 20165914, 21164548
- MCC (MCC regulator of Wnt signaling pathway): PMID 20176096, 21335073, 22888514, 23505138, 23649996, 20730575
- SLC25A16 (solute carrier family 25 member 16): PMID 20601764, 21179350, 24363677, 24312756, 23291036, 24699418
- TBX1 (T-box transcription factor 1): PMID 23916644, 24274495, 23524080, 22284756, 23399200, 25025427
